Organism: Homo sapiens
Source: LncTarD

Positively regulated targets (1):
- LIFR (LIF receptor subunit alpha): Gastric cancer, cell invasion(-); PMID 26537802

Regulator (lncRNA or gene): lncRNA-LOWEG (EGFLAM antisense RNA 1)
